# Lumbosacral hemangioma

Organism: Homo sapiens
Source: Human Phenotype Ontology gene annotations

A spinal cord hemangioma located in the lumbosacral spine region.

Genes with this phenotype in their diseases (4):
- COQ6 (coenzyme Q6, monooxygenase): Full schwannomatosis (ORPHA:93921, occasional)
- SMARCB1 (SWI/SNF related BAF chromatin remodeling complex subunit B1): Full schwannomatosis (ORPHA:93921, occasional)
- LZTR1 (leucine zipper like post translational regulator 1): Full schwannomatosis (ORPHA:93921, occasional)
- NF2 (NF2, moesin-ezrin-radixin like (MERLIN) tumor suppressor): Full schwannomatosis (ORPHA:93921, occasional)

Identifier: HP:0410275
Synonyms: Lumbar/sacral hemangioma
Parent terms: is a Hemangioma
